# amnioserosa anlage in statu nascendi

Organism: Drosophila melanogaster
Source: Alliance of Genome Resources curated wild-type expression

Anlage in statu nascendi of the amnioserosa in a stage 5 embryo that will give rise to the amnioserosa anlage.

Genes expressed here (4):
- ush (u-shaped): (embryonic stage 5, RNA in situ) PMID:10861002
- zen (zerknullt): (embryonic stage 6, RNA in situ) PMID:14738740; (embryonic stage 5, RNA in situ) PMID:14738740
- Ance (Angiotensin converting enzyme): (embryonic stage 5, in situ reporter) PMID:10075933; (embryonic stage 5, in situ reporter) PMID:9053307; 1 more
- Btk (Bruton tyrosine kinase): (embryonic stage 5, RNA in situ) PMID:2129225

Identifier: FBbt:00005422
Synonyms: Asn amnioser
Parent terms: is a anlage in statu nascendi; part of stage 5 embryo
